UCN-01
Homo sapiens, Probes & Drugs

Targets (73):
- PRKCA (protein kinase C alpha): biochemical pActivity 7.8
- CHEK2 (checkpoint kinase 2): biochemical pActivity 8.0
- PDGFRB (platelet derived growth factor receptor beta): biochemical pActivity 6.36
- PTK2 (protein tyrosine kinase 2): biochemical pActivity 6.36
- MARK3 (microtubule affinity regulating kinase 3): biochemical pActivity 7.8
- MAP2K6 (mitogen-activated protein kinase kinase 6): biochemical pActivity 6.1
- CDK2 (cyclin dependent kinase 2): inhibitor; biochemical pActivity 7.52; drug target
- AURKB (aurora kinase B): biochemical pActivity 6.17
- FER (FER tyrosine kinase): biochemical pActivity 6.37
- BMP2K (BMP2 inducible kinase): biochemical pActivity 6.08
- CDC42BPG (CDC42 binding protein kinase gamma): biochemical pActivity 6.57
- FES (FES proto-oncogene, tyrosine kinase): biochemical pActivity 5.64
- PRKACG (protein kinase cAMP-activated catalytic subunit gamma): biochemical pActivity 6.99
- MET (MET proto-oncogene, receptor tyrosine kinase): biochemical pActivity 6.03
- PTK2B (protein tyrosine kinase 2 beta): biochemical pActivity 6.72
- STK38L (serine/threonine kinase 38 like): biochemical pActivity 6.38
- RET (ret proto-oncogene): biochemical pActivity 6.28
- PRKCH (protein kinase C eta): biochemical pActivity 7.8
- ERN1 (endoplasmic reticulum to nucleus signaling 1): biochemical pActivity 5.7
- PRKCZ (protein kinase C zeta): biochemical pActivity 7.8
- STK3 (serine/threonine kinase 3): biochemical pActivity 7.35
- PRKD2 (protein kinase D2): biochemical pActivity 5.37
- MAP4K4 (mitogen-activated protein kinase kinase kinase kinase 4): biochemical pActivity 6.08
- ROCK2 (Rho associated coiled-coil containing protein kinase 2): biochemical pActivity 5.96
- STK10 (serine/threonine kinase 10): biochemical pActivity 8.52
- FLT3 (fms related receptor tyrosine kinase 3): biochemical pActivity 7.17
- PRKACB (protein kinase cAMP-activated catalytic subunit beta): biochemical pActivity 6.99
- PRKAG2 (protein kinase AMP-activated non-catalytic subunit gamma 2): biochemical pActivity 7.6
- PRKACA (protein kinase cAMP-activated catalytic subunit alpha): biochemical pActivity 6.99
- CAMK2G (calcium/calmodulin dependent protein kinase II gamma): biochemical pActivity 6.08
- HCK (HCK proto-oncogene, Src family tyrosine kinase): biochemical pActivity 6.21
- ROCK1 (Rho associated coiled-coil containing protein kinase 1): biochemical pActivity 6.02
- AAK1 (AP2 associated kinase 1): biochemical pActivity 6.21
- PAK6 (p21 (RAC1) activated kinase 6): biochemical pActivity 8.4
- MAP4K3 (mitogen-activated protein kinase kinase kinase kinase 3): biochemical pActivity 6.15
- SYK (spleen associated tyrosine kinase): biochemical pActivity 6.66
- MARK4 (microtubule affinity regulating kinase 4): biochemical pActivity 8.1
- BTK (Bruton tyrosine kinase): biochemical pActivity 6.41
- PRKCI (protein kinase C iota): biochemical pActivity 7.8
- CAMK2D (calcium/calmodulin dependent protein kinase II delta): biochemical pActivity 6.28
- PAK4 (p21 (RAC1) activated kinase 4): biochemical pActivity 7.6
- STK4 (serine/threonine kinase 4): biochemical pActivity 6.94
- TNK2 (tyrosine kinase non receptor 2): biochemical pActivity 6.79
- PRKD1 (protein kinase D1): biochemical pActivity 7.8
- PRKD3 (protein kinase D3): biochemical pActivity 7.8
- SIK3 (SIK family kinase 3): biochemical pActivity 7.25
- NTRK1 (neurotrophic receptor tyrosine kinase 1): biochemical pActivity 6.13
- RPS6KA6 (ribosomal protein S6 kinase A6): biochemical pActivity 6.85
- MAP4K5 (mitogen-activated protein kinase kinase kinase kinase 5): biochemical pActivity 6.08
- PRKAA1 (protein kinase AMP-activated catalytic subunit alpha 1): biochemical pActivity 6.5
- CDC42BPA (CDC42 binding protein kinase alpha): biochemical pActivity 6.59
- TBK1 (TANK binding kinase 1): biochemical pActivity 6.41
- CAMKK2 (calcium/calmodulin dependent protein kinase kinase 2): biochemical pActivity 7.52
- PRKCQ (protein kinase C theta): biochemical pActivity 7.8
- MAP3K11 (mitogen-activated protein kinase kinase kinase 11): biochemical pActivity 6.52
- WEE1 (WEE1 G2 checkpoint kinase): biochemical pActivity 5.96
- CHEK1 (checkpoint kinase 1): biochemical pActivity 8.0
- SIK2 (salt inducible kinase 2): biochemical pActivity 7.96
- TAOK3 (TAO kinase 3): biochemical pActivity 5.85
- SLK (STE20 like kinase): biochemical pActivity 7.05
- IKBKE (inhibitor of nuclear factor kappa B kinase subunit epsilon): biochemical pActivity 6.28
- PKN2 (protein kinase N2): biochemical pActivity 6.85
- PRKCD (protein kinase C delta): biochemical pActivity 7.8
- PRKCE (protein kinase C epsilon): biochemical pActivity 7.8
- MARK2 (microtubule affinity regulating kinase 2): biochemical pActivity 7.89
- PKN1 (protein kinase N1): biochemical pActivity 8.1
- IRAK4 (interleukin 1 receptor associated kinase 4): biochemical pActivity 6.05
- PRKCB (protein kinase C beta): biochemical pActivity 7.8
- CDC42BPB (CDC42 binding protein kinase beta): biochemical pActivity 6.96
- MAP3K6 (mitogen-activated protein kinase kinase kinase 6): biochemical pActivity 5.93
- MAP4K2 (mitogen-activated protein kinase kinase kinase kinase 2): biochemical pActivity 6.2
- PRKCG (protein kinase C gamma): biochemical pActivity 7.8
- SEPTIN9 (septin 9): biochemical pActivity 6.2
